positive regulation of epidermal growth factor receptor signaling pathway
Homo sapiens, Gene Ontology annotations

Any process that activates or increases the frequency, rate or extent of epidermal growth factor receptor signaling pathway activity.

Identifier: GO:0045742
Synonyms: positive regulation of EGF receptor signaling pathway; positive regulation of EGF receptor signalling pathway; positive regulation of EGFR signaling pathway; up regulation of epidermal growth factor receptor signaling pathway; up-regulation of epidermal growth factor receptor signaling pathway; upregulation of epidermal growth factor receptor signaling pathway
Parent terms: is a regulation of epidermal growth factor receptor signaling pathway; is a positive regulation of ERBB signaling pathway
Regulates: positively regulates epidermal growth factor receptor signaling pathway
Aspect: biological process
Evidence codes: IBA biological aspect of ancestor; IDA direct assay; IEA electronic annotation; IGI genetic interaction; IMP mutant phenotype; ISS sequence or structural similarity; NAS non-traceable author statement; TAS traceable author statement

Genes annotated directly (32):
- HIP1R (huntingtin interacting protein 1 related): involved in, IMP PMID:14732715; IBA; IEA
- ANTXR1 (ANTXR cell adhesion molecule 1): involved in, IDA PMID:30241478
- FASLG (Fas ligand): involved in, IEA
- AGR2 (anterior gradient 2, protein disulphide isomerase family member): involved in, IMP (has input EGFR) PMID:25666625
- CNOT9 (CCR4-NOT transcription complex subunit 9): involved in, IMP PMID:20878056
- FBXW7 (F-box and WD repeat domain containing 7): involved in, ISS
- MIR29A (microRNA 29a): involved in, IMP PMID:25058496
- TGFB1 (transforming growth factor beta 1): acts upstream of, IDA PMID:18625725
- NEU3 (neuraminidase 3): involved in, IMP PMID:17334392
- SOS1 (SOS Ras/Rac guanine nucleotide exchange factor 1): involved in, IEA
- PTK6 (protein tyrosine kinase 6): involved in, TAS
- ADRA2A (adrenoceptor alpha 2A): involved in, IDA (has input EGFR) PMID:17655843
- GPER1 (G protein-coupled estrogen receptor 1): involved in, IDA PMID:15705806; IEA
- PLAU (plasminogen activator, urokinase): involved in, IDA PMID:30241478
- CBL (Cbl proto-oncogene): involved in, TAS
- AFAP1L2 (actin filament associated protein 1 like 2): involved in, IDA PMID:17412687; IBA
- CCDC88A (coiled-coil and HOOK domain protein 88A): involved in, IDA PMID:20462955
- HIP1 (huntingtin interacting protein 1): involved in, IMP PMID:14732715; IBA; IEA
- SACK1B (scaffolding CK1 anchoring protein B): involved in, IMP PMID:22886302; IDA PMID:23676467; IMP PMID:23912460
- RALA (RAS like proto-oncogene A): involved in, IGI with RALB PMID:34096503; IEA
- HAP1 (huntingtin associated protein 1): involved in, ISS
- PDE6H (phosphodiesterase 6H): involved in, IBA
- PLAUR (plasminogen activator, urokinase receptor): involved in, IMP PMID:22984561
- NUP62 (nucleoporin 62): involved in, NAS PMID:11244088
- RALB (RAS like proto-oncogene B): involved in, IGI with RALA PMID:34096503; IEA
- AGT (angiotensinogen): involved in, IDA PMID:15652490
- PDE6G (phosphodiesterase 6G): involved in, IBA
- DGKD (diacylglycerol kinase delta): involved in, TAS PMID:20064931; ISS; IEA
- ADAM17 (ADAM metallopeptidase domain 17): acts upstream of, ISS PMID:10433800 | involved in, IDA PMID:12743035; IMP (has input EGFR) PMID:17655843; IEA
- SPRY2 (sprouty RTK signaling antagonist 2): involved in, IEA
- MMP9 (matrix metallopeptidase 9): involved in, IMP PMID:22984561
- SHKBP1 (SH3KBP1 binding protein 1): involved in, ISS; IBA; IEA
